mitochondrial complex IV deficiency nuclear type 14
Mus musculus, Alliance of Genome Resources disease annotations

A COX deficiency, benign infantile mitochondrial myopathy that has material basis in compound heterozygous mutation in the COA3 gene on chromosome 17q21.2.

Identifier: DOID:0070499
Synonyms: COA3-RELATED CONDITION; MC4DN14
Parent terms: is a autosomal recessive disease; is a COX deficiency, benign infantile mitochondrial myopathy
Evidence codes: IEA electronic annotation

Associated genes (1):
- Coa3 (cytochrome C oxidase assembly factor 3): implicated via orthology, IEA based on COA3 (Hsa), Ccdc56 (Dme)
